STAC (Homo sapiens): relations recorded in curated interaction databases

STAC interacts with ANKLE2 (IntAct/BioGRID) [PMID 26186194, 28514442, 33961781]; APP (BioGRID) [PMID 21832049]; ATN1 (IntAct) [PMID 32814053]; ETV6 (BioGRID) [PMID 32296183]; FBXO11 (BioGRID) [PMID 26186194]; FBXO25 (BioGRID) [PMID 23940030]; FGFR3 (IntAct) [PMID 32814053]; FOXP1 (BioGRID) [PMID 32296183]; GOLGA2 (IntAct/BioGRID) [PMID 32296183]; HMGCS1 (BioGRID) [PMID 19953087]; KANK2 (IntAct/BioGRID) [PMID 25416956, 32296183]; KIAA1958 (IntAct/BioGRID) [PMID 25416956, 32296183]; KLK6 (IntAct) [PMID 32814053]; LIMD1 (IntAct/BioGRID) [PMID 18654987]; LMNA (IntAct/BioGRID) [PMID 18654987]; LRRK2 (IntAct/BioGRID) [PMID 24510904]; LZTS2 (IntAct/BioGRID) [PMID 25416956, 32296183]; MEOX2 (BioGRID) [PMID 32296183]; NBPF19 (BioGRID) [PMID 32296183]; NCKIPSD (IntAct/BioGRID) [PMID 18654987, 32296183]; NEDD4L (BioGRID) [PMID 19953087]; NOTCH2NLA (BioGRID) [PMID 32296183]; NOTCH2NLC (IntAct) [PMID 32296183]; PARP2 (IntAct) [PMID 21812934]; PAX5 (IntAct/BioGRID) [PMID 32296183].
STAC interacts with PAX6 (IntAct/BioGRID) [PMID 32296183]; PJA1 (BioGRID) [PMID 21461837]; POU6F2 (IntAct/BioGRID) [PMID 32296183]; RNF208 (IntAct/BioGRID) [PMID 32296183]; SAFB (BioGRID) [PMID 33961781]; STAC2 (BioGRID) [PMID 33961781]; STAT5B (IntAct/BioGRID) [PMID 32296183]; TRIP6 (IntAct/BioGRID) [PMID 18654987]; TRMO (IntAct/BioGRID) [PMID 18654987]; UBQLN1 (IntAct) [PMID 32814053]; YWHAB (IntAct/BioGRID) [PMID 28514442]; YWHAE (IntAct/BioGRID) [PMID 16260042, 28514442, 33961781]; YWHAZ (IntAct/BioGRID) [PMID 26186194, 28514442]; ZNF521 (BioGRID) [PMID 32296183].